Gene set: hsa-miR-4312
Species: Homo sapiens
Database: Harmonizome dataset TargetScan Predicted Nonconserved microRNA Targets
Link: http://www.targetscan.org/cgi-bin/targetscan/vert_70/targetscan.cgi?mirg=hsa-miR-4312
Set type: microRNA
Association: target gene-microRNA associations predicted using nonconserved miRNA seed sequences
Measurement: association by computational motif search

Genes (326):
CLVS2, PRKACB, SCIN, AVEN, SORCS1, TVP23C, BMX, PRH2, GCNA, ANAPC10, MYH15, AHNAK, ERCC4, TRIM10, ZNF662, HMGCS2, SLC44A1, PRDM1, HNF4A, TLR2, CACNB4, RIOX1, PPFIA1, KCNA6, PROSER2,
XK, PAQR6, NKD1, WDR11, CNRIP1, DERL1, WBP11, C20orf202, BCL2L14, MS4A6A, DNAAF5, S1PR3, PLEKHB2, LARP1B, MKX, CCR5, P4HA1, UBE2G2, PGM1, EDNRA, KCTD10, TBC1D8B, STAG3L1, INTS2, DOCK8,
MAMDC2, DCTN3, CAMK4, SCYL2, RHOJ, MAP3K12, GTPBP10, CXCR3, XAF1, PRDX1, UQCRB, MRFAP1L1, FERMT1, NOS3, TMEM186, PLPP1, PAQR8, GABRA6, UBE2Q2, COQ9, P2RY1, DDI1, PLAT, TVP23B, RHEX,
FUBP3, PPM1D, PABPC5, HTR1F, SLC7A1, CALHM2, ZNF280A, NSF, H1-0, MAPK10, RPAIN, IRS2, CXCL8, DISP2, CDRT4, SYNGR2, DUSP3, FAM53A, SUN1, MBD1, ITGAM, TOR1AIP1, TVP23C-CDRT4, CDADC1, FKTN,
CASP14, HLA-DMA, RHOB, STS, TET2, RAB3GAP1, C17orf78, NR4A3, RASSF2, TIGD5, TRIM65, CAPZA2, SIK2, GAREM1, TRIM27, CREB3L3, MYO3B, NKAPD1, NPTX1, UBA5, CNOT7, ACVR1, LINC02915, ZBTB42, PLAAT5,
PSMA6, ZIK1, ZNF714, DOK3, ANKIB1, CRX, TXNDC15, METTL8, OPN3, SLC16A3, CCDC97, ZNF587B, ROR1, DAB2, TFDP2, POLR3A, RMP64, GPER1, TLNRD1, TTC33, PKDREJ, NANP, ICMT, WHRN, MBOAT2,
USP8, HINT3, LSM14A, PLEKHG7, LMBRD2, SLC25A24, OTUD7B, ABHD5, EXOSC2, TRPM8, STAM, GPR132, TMEM38B, LNPEP, ZNF331, VASH1, BLOC1S6, USH2A, BNIP5, C12orf43, GORASP1, ANO9, FYTTD1, RUNDC3B, PLXDC1,
RHCE, SPCS3, COG5, CTC1, DENND1B, TMEM212, ZNF516, IL36G, ESS2, BDP1, DUXA, CFAP43, ANKRD23, GFPT2, RAB8A, RTP1, PACRGL, DGKG, PTPN4, PAFAH1B2, MMACHC, GNPNAT1, GCM1, VPS37C, RHD,
ABCB5, LYPD5, KCNMA1, HOOK1, STAM2, ZNF200, KLHL15, PTBP3, TFEC, TANGO2, PBRM1, SMNDC1, SLC39A3, MED23, GLYATL1, PORCN, KDM5A, ANO6, KLHL34, APPL1, KCNJ16, ZNF436, DENND4C, MAB21L3, SBF1,
WDCP, ALK, HS3ST3A1, EPG5, ZNF322, MIER1, MANEAL, SLC26A4, PLXNC1, CP, IFNG, CPAP, NOL8, INIP, ANKRD17, THAP6, N4BP2, ELL2, AQP9, CNEP1R1, SYTL2, BRD10, CAST, KCNQ4, HS6ST1,
EIF3CL, CA5B, RBMS2, ZDHHC23, STAU2, COG6, ULBP1, EIF3C, CNTD1, UBALD2, LYN, KIF13A, ENAH, DELE1, MCTP2, BPGM, CIPC, ZBTB35, CPT1A, CCDC39, FKBP1A, PRICKLE4, IDI2, ANO2, TUBB4A,
ARL4A, STOML3, ASB6, SAFB, PBLD, TLR8, PNP, SPTA1, EP400, RSPO2, STARD13, SLC22A9, ADH7, LURAP1L, FAM185A, RFT1, ALDH5A1, PCDHA9, MTOR, SPATA31D4, WASF3, P2RX7, HNF1A, AAGAB, ACTN2,
TRIM39, EMID1, MYOM3, ANKS1B, POLR1F, FAM229B, RUNX3, CYSLTR2, GPR55, SACK1A, FNBP1, STARD9, NEMP1, IRF6, SLC46A2, KIAA0319, PGAM5, CRIPT, EEIG2, MAP7D3, KLHL28, HOMER1, MTDH, AGPAT4, ZNF257,
AUP1
